Organism: Schizosaccharomyces pombe
Source: Gene Ontology annotations
Aspect: molecular function
Evidence codes: IBA biological aspect of ancestor; IEA electronic annotation

Genes annotated directly (3):
- atg15 (autophagy-associated lipase Atg15): enables, IBA
- SPOM_SPCC1020.13C (DDHD family phospholipase): enables, IBA
- SPOM_SPAC20G8.02 (DDHD family phospholipase): enables, IBA

Genes annotated directly: enables, IEA (6):
plb5 plb1 SPOM_SPBC1348.10C plb2 plb4 plb3

Further genes annotated to more specific terms (6):
pld1 dfr1 cld1 plc1 nte1 pgc1

GO term: glycerophospholipase activity
Catalysis of the hydrolysis of a glycerophospholipid.
Identifier: GO:0004620
Synonyms: glycerophospholipid hydrolase activity
Parent terms: is a phospholipase activity
Child terms with annotated genes: A2-type glycerophospholipase activity (7); C-type glycerophospholipase activity (2); D-type glycerophospholipase activity (1); A1-type glycerophospholipase activity (9)
